Organism: Homo sapiens
Source: Enrichr library Enrichr Users Contributed Lists 2020
Set type: gene lists contributed by users
Resource: https://maayanlab.cloud/Enrichr

Genes (499):
SPC24 IGF2BP3 EYA1 CKS2 SATB2 SPRY1 LRRFIP1 CXADR ZFHX4 TBC1D2 KIF4B PLIN3 NEK6 RAD51AP1 PLA2G15 AKR1C4 IL13RA2 SLCO2A1 SMC2 TMEM14B DDAH1 SULF2 CKAP2 CYP27A1 NEB
PCDH17 APOD C1GALT1 SORD FABP5P3 TMEM14DP EFNA1 PLAU MRAS CFH TACC3 ENHO NCAM2 COL8A1 HSPB6 ZFPM2 ZCCHC24 MALL SYAP1 CPPED1 EIF5A MTMR10 GNB4 MATN2 SLC7A2
MAML3 SERPING1 CXXC4 COMP QSOX1 UBE2E1 CADPS2 BTAF1 VAV3 AVPI1 CTPS1 ITGA11 ECM1 GPC1 NNMT HS3ST2 HAPLN1 PTPRK TM4SF1 IDUA SIRT1 EDN1 ZNF608 IBSP CEP83
LOXL1 IER3 CKB STAG1 CPE PPEF1 EPAS1 KIF4A ACSL4 RANBP17 COL11A2 VAT1 CCNE2 PPP1CC C1S MEST KCNA1 CYBRD1 ZBTB4 TPX2 SPOCK1 MEX3B SFRP4 GSTM1 ARMCX5
EPYC THY1 ACSL1 TOP2A LYZ EPHX1 CAPN1 FAP GALNT10 ANXA1 BTBD3 LIFR PRUNE2 ELN ST8SIA1 ECM2 NPY1R PMAIP1 FANCL KRT19 GFPT2 FBLN5 ABCA5 FBLN1 MYOF
UBE2V2 HAS2 SEMA3C EHD2 MFAP4 COL24A1 DPT MAMDC2 NFATC4 BUB1B MAP1A STOM IGFBP4 KIF2C NFASC STEAP4 ILF2 CCNB1 PITX2 PRKY LRRC32 FLNC CHSY1 C1R TSPAN13
COL6A3 THBD FKBP11 FGFR3 RARRES2 IGFBP3 MKI67 ETNK1 ANLN CNOT8 WWP1 S100A6 HTRA1 XPO1 FCER1A GPNMB RNASEH2A WNT5B C6 RPL23 CTSH RBBP7 AKR1C2 HILPDA NDRG2
KHDRBS1 PTPRZ1 CTHRC1 PGD CENPE OSMR TOPBP1 PDGFD CBX7 CFB PAK6 FHL2 ELOVL6 ASF1B GPD2 CREG1 PBX1 AKR1C3 KCNK1 U2SURP LRRC8E AURKA TTN EGR1 LRRC1
LRP4 HMMR SLC6A2 RMND5A WDR72 IL1R1 ACTA2 ANXA4 TRPC6 ACTN3 TOP2B HEY1 PTK7 ARMC1 ZYX AKR1C1 REEP1 FBN2 CDH2 GSTM5 PGM1 TAGLN TRIM36 MYH8 TRAM2
KCNE4 EGR2 MYH11 CORT PRKX CHI3L1 SLC7A10 RP2 PANX3 PRC1 MICAL2 PEG10 PCMTD2 SPARCL1 SCRG1 NID2 CCNA2 ITGBL1 PLEKHF1 TMEM14C RGS2 JMJD1C MAN1A1 COL10A1 CHN2
CAPG PTTG1 FAT3 TIMP4 FAM216A GGH AUNIP CSRP1 EGLN3 EFEMP1 MYH9 MAN1C1 NUDT10 ENG CLIC4 LMOD3 NEK2 FMOD PTGES NES VEGFA HMGN3 SPON1 SNAP91 SQSTM1
CCND1 CDC5L BMP7 PTBP2 AKAP12 JARID2 ARRDC4 WNT5A TRIP13 SMPX KIF21A RBX1 COL6A2 CENPF GMNN SATB1 CDCA8 INHBA GIPC1 FABP5 CAP2 CENPW CCL2 OPN3 PTTG3P
DAB2 ITGA7 HSF2 NUDT11 PPT1 EIF5AL1 CREB3 COX7A1 CX3CL1 CDCA3 PRP4K SPAG5 ABCE1 SERPINE1 AMBN AGPAT5 LMNB1 ATAD2 SCIN CD59 DHFR MYL2 SNX4 UBE2C CRAT
FBXO5 ARGLU1 IL6 NAP1L1 TP53 PRKAA2 AOX1 IVNS1ABP HOXC10 NMI CYP1B1 TSPAN7 EVI2B ITIH5 XYLB ACTR6 PTPRG SYNGR2 PHIP CTDSPL BUB1B-PAK6 ALCAM TNFRSF12A IGFBP6 THSD7A
HEY2 ABCA8 NT5E UGDH HMGB2 ADAMTS1 CD24 AOC2 PNN RAB9B IRF2BP1 ZFP36 COXFA4L2 MEF2C TPM4 PNPLA6 NR3C2 PEX2 LAMP2 ITPR3 STAT5A RRAS RAD54L THBS4 ALX1
COMMD10 BLVRB KPNA2 PACS1 PRKAR2B PDLIM2 LRRC8B RRAD TMEM14EP CHD1 ROBO2 DHFR2 ABLIM3 C3 UBE2T CAV1 PTX3 MGLL NUSAP1 SLC7A11 FAS TUBD1 DEPDC1 TRPS1 ANPEP
NBEA LTBP2 LMCD1 PLSCR4 TMPO TRPA1 CXCL10 ROR1 RPL39L ZNF367 RIN2 LGR4 ACTN2 LOXL3 PHYH MLF1 FLRT3 CRISPLD2 SMPD3 ZFAND1 HSPB1 SHCBP1 PARVA SLN ABCA6
EMP3 NCAPH KIF11 CA2 PTH1R SMPD1 KIF20A CCNT1 PXDN FBLN2 ITGA3 ESM1 TUBG1 DSE SLCO3A1 RBM24 PEMT MVP CHD7 SERINC1 ANGPT1 GJA1 COL22A1 EPCAM BIRC5
PRKCA CDC20 BACE2 MAD2L1 NDNF LRRK1 SNRPA1 HMGB3 STK32B MELK A2M BAMBI LGALS3 SORBS1 GAS6 TGFBR3 OMD ASPM YRDC SULF1 G6PD PTTG2 DLGAP5 OLFML1 CLU
NFIA NQO1 FILIP1 DLX3 MOK NEO1 HDAC2 ARHGAP1 THOC1 TMOD1 PBK NCAPD2 BUB1 NPR3 MTF2 OFD1 CKS1B BID MN1 ZC3H8 CRBN EAF2 ENC1 TENM1

Set: DEGs for DLEU2
